SRP-dependent cotranslational protein targeting to membrane, translocation
Schizosaccharomyces pombe, Gene Ontology annotations

The process during cotranslational membrane targeting wherein proteins move across a membrane. SRP and its receptor initiate the transfer of the nascent chain across the endoplasmic reticulum (ER) membrane; they then dissociate from the chain, which is transferred to a set of transmembrane proteins, collectively called the translocon. Once the nascent chain translocon complex is assembled, the elongating chain passes directly from the large ribosomal subunit into the centers of the translocon, a protein-lined channel within the membrane. The growing chain is never exposed to the cytosol and does not fold until it reaches the ER lumen.

Identifier: GO:0006616
Synonyms: SRP-dependent cotranslational membrane targeting, translocation; SRP-dependent cotranslational protein-membrane targeting, translocation; translocation during SRP-dependent cotranslational protein targeting to membrane
Parent terms: is a intracellular protein transmembrane transport; part of SRP-dependent cotranslational protein targeting to membrane
Aspect: biological process
Evidence codes: IBA biological aspect of ancestor; ISO sequence orthology

Genes annotated directly (3):
- sil1 (protein Sil1): involved in, ISO
- SPOM_SPBC1271.05C (zf-AN1 type zinc finger protein, involved in ER membrane translocation): involved in, ISO
- sss1 (translocon gamma subunit Sss1): involved in, ISO

Genes annotated directly: involved in, IBA (5):
sbh1, srp14, sec61, srp54, sec6102
